Organism: Mus musculus
Source: Enrichr library Allen Brain Atlas
Set type: genes expressed above or below the brain average in a brain structure
Resource: http://www.brain-map.org/

Up-regulated or higher (301):
Fhad1, Sp1, Dcps, Cyp7b1, Gjb6, Myo1h, C9ORF40, Tex11, Slc25a41, Kif13a, Ush2a, Spopl, Tbc1d21, Pcgf5, Msl3, Vwf, Pelp1, Bcl10, Gpr179, Spo11, Drd3, Cry1, Cyp1a1, F2rl2, Pkia,
Slc4a7, Ccl25, Plin1, Zfpm2, Spry4, Serpini2, Mdh1b, Rwdd3, Glis3, Zfp467, Osr2, Slc6a18, Dsg4, Rsad2, CXORF23, Zfp689, Anxa10, Ttc16, Dgka, Serpinf2, Efhc1, Ttc29, CMTM2, Igbp1, Pcgf6,
Hgd, Gp1bb, Acmsd, Slc24a1, Rere, Ttc4, Drd5, Csrp2, Ssbp1, Zcchc7, Ffar3, Ccnl1, Prox1, Inmt, Pkib, Zkscan17, Ccdc51, Slc5a8, Rpl27, Tlr9, Nsun7, Sipa1l2, Sulf1, Pdcd1lg2, Prps1l1,
Tmtc4, Usp53, Slc7a11, Taar5, Ms4a8a, C15ORF27, Slc25a42, Gpr55, D5Ertd579e, Icam1, Epha7, Spsb2, Tph1, Wwtr1, Aknad1, Pla2g1b, C2ORF61, Ovch2, Id1, Dnajc5g, Pygl, Ubqlnl, Prim1, Trit1, Rfwd3,
Samd11, Ift122, Kcnh8, Phip, Tmc7, Wdr26, Nfkb2, Shprh, Apold1, Crlf1, Gpc4, Rasl10a, Dusp4, Dip2c, Lefty2, Oplah, Tmem167, Dcaf13, Dsp, Cdh24, Klhl8, Mpzl3, Inhbe, Plcb2, Or6n1,
Prss35, Ddx41, Ripk4, Cryba1, Cdhr4, Rarres2, Meox2, Tlcd2, Clcf1, Arid1b, C11ORF95, Ccdc180, Gpbp1, Mtnr1b, Rln1, C9ORF9, Htr4, Slc5a12, Clec4a2, Ccar1, Mycbp, Tnfaip6, Trpc6, Rfx6, Wipf2,
Chrna3, Srek1, Npr2, Spink8, Plcl1, Fcgrt, Pax3, Gdf5, Spef2, Cnmd, Tdo2, CYP4F22, Polg2, Igfals, Krt5, Tnf, Trim55, Mib2, ZNF726, ZNF566, Carmil1, Plekhb1, Smarca5, Lyst, Dab2,
Id3, Arsj, Prss45, Tanc1, Agxt2, Tollip, Tmem54, Thap11, Fyco1, Smarcd1, Clec1a, Lrrc46, Dnajc5b, Krt81, C2ORF81, Pcdhb5, Vipr2, Kremen2, Krtdap, Mtus2, Ulk4, Kdm4c, Bbs10, Rnase11, Abcc4,
Rhbg, Lgi4, Elp1, Pigl, Arhgap12, Tcf12, Marchf1, C9ORF117, Gjd3, Kremen1, Riiad1, Hipk1, Zbtb20, Or56a4, C11ORF88, Btn2a2, Spdef, Stk32b, Nxt2, She, Or10a2, Nt5e, CCDC169-SOHLH2, Adcy10, Ubqln2,
Cd53, Sipa1l3, Adgrv1, Ranbp6, Vgll2, Acss1, Slc25a43, Vps45, Hp, Lman1l, Pde6c, Ttll10, Fbxo25, Fzd6, Slc15a4, Prdm5, Tbx22, Ccr2, Ghrh, Fcrl1, ZNF799, Tnfsf8, Tst, REG1B, Klrb1,
Klf13, Mzt1, Ppm1n, Scrt2, Nr0b1, ZNF226, Naglu, Gys2, Mcm6, Itga4, Cga, Lrp6, Tcf7l2, Crx, Slc25a34, Gnat2, Lsg1, Zbtb10, Sla2, Gpr132, Slc39a11, Msx1, Hey1, Mfsd1, Plau,
Nlrc5, Lrrtm4, Spock3, St18, Tbc1d25, C1ORF189, Fxyd3, Pef1, ZNF205, Slc67a1, Ceacam20, Tnfrsf14, Syk, Itga1, Mbd3, Pigh, Cxcl5, Gprc5a, Selenbp1, Prrc2a, Wipi1, Dpp4, Slc6a12, C19ORF18, Colec10,
Slc10a2

Down-regulated or lower (300):
Abcd4, Abhd2, Acads, Acadsb, Ccr9, Acot8, Acsm5, Adh7, Adm, Adrm1, Agrp, Akap6, Aldh1l2, Alpk2, Ankmy2, Ankrd16, Ap3s2, Ap4b1, Aplf, Arfip1, Aspdh, Atp6v1b1, B3gnt8, Bag2, Bcorl1,
Bfar, Bid, Brpf3, C10ORF10, C12ORF42, C14ORF180, C15ORF57, C1ORF68, C2ORF47, C3ORF38, C5ORF22, Cacng4, Capg, Cavin2, Cbx3, Ccdc146, Ccdc70, Cckar, Cd1d1, Cd302, Cd8b1, Cdc34, Cdcp2, Cdx2, Cdyl2,
Cenph, Cep70, Cfap68, Cldn16, Cldn6, Clic5, Clptm1l, Cnr2, Cntd1, Col24a1, Col5a2, Col9a1, Coq10b, Cpap, Cpxcr1, Creb3l3, Crem, Crybb1, Csnk2b, Cxcl16, Dcaf10, Dcbld1, Det1, Dhcr7, Dhrs11,
Dlx1, Crp, Gpt, Dpf2, Eif4a3, Eif6, Endou, Enox2, Erbb2, Exosc6, Ezr, F2, Fam162a, Fbf1, Fbln5, Fbp2, Fbrsl1, Fdft1, Fgd3, Fgf6, Fgl2, Foxp3, Fuca2, Fuz, Gabra6,
Galk1, Galnt11, Gan, Gba1, Gins4, Gna15, Gng11, Gnmt, Gpatch1, Grm1, Gsdma, Gtf2h2, Gtf2h4, Guca1b, Hadha, Ppox, Hexd, Hpcal1, Hyal3, Iapp, Igf2bp3, Il18bp, Il2rb, Il7, Inhbc,
Isx, Itgb3, Jaml, Jund, Kcne2, Kcnk13, Kcnv1, Kdg4, Khk, Kifc1, Kmo, Kmt5c, Krtcap2, L2hgdh, Lck, Lcmt1, Leo1, Lgals2, Lias, Lig1, Lrit2, Lrrc14, Lrriq1, Lsm2, Map3k11,
Marveld3, Mcrs1, Mei1, Mep1a, Mepe, Mfng, Mgarp, Mical2, Mrgpre, Mrpl32, Mrpl46, Mrps12, Mrps18b, Mrps28, Mrps35, MS4A6A, Msgn1, Msln, Mthfd2, Muc13, Myh4, Mylpf, Myo1c, Ndufaf1, Negr1, Nek2,
Nfil3, Nfu1, Niban1, Nipbl, Nlrp10, Nsun5, Nuak1, Nucb2, Nxph4, Oaz2, Odf2l, Oma1, Oprd1, OR11L1, Os9, Osbpl1a, Osgin1, Otol1, P4ha2, Paics, Parp3, Pcmtd1, Pcyt1b, Pex5, Phpt1,
Pigx, Pipox, Plbd1, Ppcs, Ppip5k2, Ppl, Prkci, Procr, Psmd12, Ptafr, Ptch1, Ptgr2, Pth2r, Pthlh, Ptprt, Rab2b, Rab7b, Rabl2, Rala, Rbm19, Rexo2, Rfc3, Rgs11, Rnf115, Rnpepl1,
S100a5, S100a9, Saa1, Sbsn, Sc5d, Scn4a, Sdcbp2, Sh3bp5l, Shh, Shisal2b, Sirt5, Slamf7, Slc10a7, Slc16a6, Slc28a2, Slc33a1, Slc45a2, Slc5a1, Snrnp27, Sox21, Spc24, Sstr3, St6galnac4, St6galnac6, Stn1,
TAS2R7, Tbc1d2, Tbx15, Tbxas1, Tead4, Terf1, Tfec, Timd4, Timm50, Tipin, Tle6, Tm6sf1, Tmem140, Tmem143, Tmem147, Tmem240, Tmub1, Tnfrsf8, Tnn, Trappc2l, Tssc4, Ttll12, Tut1, Txk, Txlna,
Txn1, Ube2a, Ube2f, Ubiad1, Ubl4a, Uggt2, Upp2, Urb2, Uso1, Vill, Vip, Vps72, Vta1, Wnt4, Yap1, Yeats2, Zbtb7c, Zcchc4, Zdhhc13, Zfp112, Zfp503, Zfp691, Zfp750, Zmat5

Set: intermediate stratum of CoPD
